Organism: Homo sapiens
Source: Enrichr library Rummagene signatures
Set type: gene sets mined from supplementary tables of open-access papers
Resource: https://rummagene.com/

Labelled down (46):
CIP2A, GINS1, GINS2, GINS4, GLT8D2, GPR63, GTSE1, H2AX, H2BC5, HASPIN, HAUS8, HELLS, HJURP, HMGB2, HMMR, HPDL, HYOU1, IL7R, INCENP, IQGAP3, KIF11, KIF14, KIF15, KIF18A, KIF18B,
KIF20A, KIF20B, KIF23, KIF24, KIF2C, KIF4A, KIF4B, KIFC1, KPNA2, LBR, LMNB1, MAD2L1, MCM10, MCM3, MCM5, MCM7, MELK, MKI67, MMP2, MMS22L, PCLAF

Gene list: PMC5028058-pone.0163054.s002.docx-0-Down-regulated
Study: PMC5028058
